Organism: Bos taurus
Source: Gene Ontology annotations
Aspect: molecular function
Evidence codes: IEA electronic annotation

Genes annotated directly: enables, IEA (7):
- A0AAA9TPI6
- LOC790312 (purine nucleoside phosphorylase)
- MTAP (methylthioadenosine phosphorylase)
- PNP (purine nucleoside phosphorylase)
- QPRT (quinolinate phosphoribosyltransferase)
- UPP1 (uridine phosphorylase 1)
- UPP2 (uridine phosphorylase 2)

Further genes annotated to more specific terms (49):
- A0A3Q1MZC4
- APRT (adenine phosphoribosyltransferase)
- ART1 (ADP-ribosyltransferase 1)
- ART3 (ADP-ribosyltransferase 3 (inactive))
- E1BA06
- E1BAP6
- E1BI74
- GXYLT1 (glucoside xylosyltransferase 1)
- GXYLT2 (glucoside xylosyltransferase 2)
- HPRT1 (hypoxanthine phosphoribosyltransferase 1)
- LACC1 (laccase domain containing 1)
- LARGE1 (LARGE xylosyl- and glucuronyltransferase 1)
- LARGE2 (LARGE xylosyl- and glucuronyltransferase 2)
- LOC112441637 (ecto-ADP-ribosyltransferase 5-like)
- LOC510369 (hypoxanthine-guanine phosphoribosyltransferase)
- LOC618664 (ecto-ADP-ribosyltransferase 5-like)
- LOC788520 (craniofacial development protein 2)
- NAMPT (nicotinamide phosphoribosyltransferase)
- PARP1 (poly(ADP-ribose) polymerase 1)
- PARP10 (poly(ADP-ribose) polymerase family member 10)
- PARP11 (poly(ADP-ribose) polymerase family member 11)
- PARP12 (poly(ADP-ribose) polymerase family member 12)
- PARP14 (poly(ADP-ribose) polymerase family member 14)
- PARP16 (poly(ADP-ribose) polymerase family member 16)
- PARP2 (poly(ADP-ribose) polymerase 2)
- PARP3 (poly(ADP-ribose) polymerase family member 3)
- PARP4 (poly(ADP-ribose) polymerase family member 4)
- PARP6 (poly(ADP-ribose) polymerase family member 6)
- PARP8 (poly(ADP-ribose) polymerase family member 8)
- PARP9 (poly(ADP-ribose) polymerase family member 9)
- POGLUT1 (protein O-glucosyltransferase 1)
- POGLUT2 (protein O-glucosyltransferase 2)
- PPAT (phosphoribosyl pyrophosphate amidotransferase)
- QNG1 (Q-nucleotide N-glycosylase 1)
- QTRT1 (queuine tRNA-ribosyltransferase catalytic subunit 1)
- QTRT2 (queuine tRNA-ribosyltransferase accessory subunit 2)
- RXYLT1 (ribitol xylosyltransferase 1)
- SIRT2 (sirtuin 2)
- SIRT4 (sirtuin 4)
- SIRT6 (sirtuin 6)
- SMCO3 (single-pass membrane protein with coiled-coil domains 3)
- TIPARP (TCDD inducible poly(ADP-ribose) polymerase)
- TNKS (tankyrase)
- TNKS2 (tankyrase 2)
- UMPS (uridine monophosphate synthetase)
- XXYLT1 (xyloside xylosyltransferase 1)
- XYLT1 (xylosyltransferase 1)
- XYLT2 (xylosyltransferase 2)
- ZC3HAV1 (zinc finger CCCH-type containing, antiviral 1)

GO term: pentosyltransferase activity
Catalysis of the transfer of a pentosyl group from one compound (donor) to another (acceptor).
Identifier: GO:0016763
Synonyms: transferase activity, transferring pentosyl groups
Parent terms: is a glycosyltransferase activity
Child terms with annotated genes: NAD+ poly-ADP-ribosyltransferase activity (24); amidophosphoribosyltransferase activity (1); nicotinate-nucleotide diphosphorylase (carboxylating) activity (1); orotate phosphoribosyltransferase activity (1); purine-nucleoside phosphorylase activity (5); tRNA-guanosine(34) queuine transglycosylase activity (3); pyrimidine-nucleoside phosphorylase activity (2); xylosyltransferase activity (10); nicotinamide phosphoribosyltransferase activity (1); purine phosphoribosyltransferase activity (5); NAD DNA ADP-ribosyltransferase activity (1); NAD+-protein mono-ADP-ribosyltransferase activity (21)
